Organism: Homo sapiens
Source: Harmonizome dataset HuBMAP ASCT+B Augmented with RNA-seq Coexpression
Set type: cell type
Association: gene-cell type associations from curated genetic association studies
Measurement: association by various assays and literature curation

Genes (12):
- LST1 (leukocyte specific transcript 1)
- HES4 (hes family bHLH transcription factor 4)
- CD300E (CD300e molecule)
- MME (membrane metalloendopeptidase)
- CD38 (CD38 molecule)
- KIT (KIT proto-oncogene, receptor tyrosine kinase)
- CXCL16 (C-X-C motif chemokine ligand 16)
- FCGR3A (Fc gamma receptor IIIa)
- CD14 (CD14 molecule)
- MS4A7 (membrane spanning 4-domains A7)
- IFITM3 (interferon induced transmembrane protein 3)
- CD34 (CD34 molecule)

Gene list: Bone marrow_CT2_CD16 monocyte
